Disease: autosomal recessive limb-girdle muscular dystrophy type 2E
Species: Danio rerio
Database: Alliance of Genome Resources disease annotations
Description: An autosomal recessive limb-girdle muscular dystrophy that has material basis in homozygous or compound heterozygous mutation in the gene encoding beta-sarcoglycan (SGCB) on chromosome 4q12.
Identifier: DOID:0110279
Synonyms: autosomal recessive limb-girdle muscular dystrophy 4; beta-sarcoglycan limb-girdle muscular dystrophy; beta-sarcoglycanopathy; LGMD2E; LGMDR4; limb-girdle muscular dystrophy due to beta-sarcoglycan deficiency
Parent terms: is a autosomal recessive limb-girdle muscular dystrophy
Evidence codes: IEA electronic annotation

Associated genes (1):
- sgcb (sarcoglycan, beta (dystrophin-associated glycoprotein)): implicated via orthology, IEA based on SGCB (Hsa), Sgcb (Mmu)
